# mesangial cell-matrix adhesion (GO:0035759)

Organism: Homo sapiens
Source: miEAA, GO Annotations indirect mature

microRNAs (5):
- hsa-miR-106b-5p
- hsa-miR-125a-5p
- hsa-miR-24-3p
- hsa-miR-377-3p
- hsa-miR-9-5p
